Gene set: HP_ERYSIPELAS
Species: Homo sapiens
Database: MSigDB 2026.2.Hs, Human Phenotype Ontology
Description: Erysipelas. Increased susceptibility to erysipelas, as manifested by a medical history of repeated episodes of erysipelas, which is a superficial infection of the skin, typically involving the lymphatic system. [https://orcid.org/0000-0002-0736-9199]
Exact source: HP:0001055

Members (8):
- ADAMTS3 (ADAM metallopeptidase with thrombospondin type 1 motif 3)
- CCBE1 (collagen and calcium binding EGF domains 1)
- FAM111B (FAM111 trypsin like peptidase B)
- FAT4 (FAT atypical cadherin 4)
- FLT4 (fms related receptor tyrosine kinase 4)
- KIF11 (kinesin family member 11)
- MEFV (MEFV innate immunity regulator, pyrin)
- TNFRSF1A (TNF receptor superfamily member 1A)
